rhinitis
Mus musculus, Mouse Genome Informatics, Mammalian Phenotype annotations of single-gene genotypes

inflammation of the mucous membrane of the nose

Identifier: MP:0001867
Synonyms: nasal catarrh
Parent terms: is a nasal inflammation
Child terms with annotated genes: rhinosinusitis (2)

Genes whose perturbation gives this phenotype (10):
- Ak7 (adenylate kinase 7): Ak7<Tg(tetO-Hmox1)67Sami>/Ak7<Tg(tetO-Hmox1)67Sami> PMID:18776131
- Cacna2d2 (calcium channel, voltage-dependent, alpha 2/delta subunit 2): Cacna2d2<tm1Svi>/Cacna2d2<tm1Svi> PMID:15331424
- Cebpe (CCAAT/enhancer binding protein epsilon): Cebpe<tm1Kgx>/Cebpe<tm1Kgx> PMID:9371821
- Cux1 (cut-like homeobox 1): Cux1<tm2Ejn>/Cux1<tm2Ejn> PMID:11839809
- E2f4 (E2F transcription factor 4): E2f4<tm1Lees>/E2f4<tm1Lees> PMID:10983976
- Gpc3 (glypican 3): Gpc3<tm1Fil>/Y PMID:10402475
- Hydin (HYDIN, axonemal central pair apparatus protein): Hydin<hyrh>/Hydin<hyrh>
- Stk36 (serine/threonine kinase 36): Stk36<tm1Fjs>/Stk36<tm1Fjs> PMID:16055717
- Trp73 (transformation related protein 73): Trp73<tm1Fmc>/Trp73<tm1Fmc> PMID:10716451
- Ttll1 (tubulin tyrosine ligase-like 1): Ttll1<Gt(OST372941)Lex>/Ttll1<Gt(OST372941)Lex> PMID:20442420
